# calcium-release channel activity (GO:0015278)

Organism: Homo sapiens
Source: miEAA, GO Annotations indirect mature

microRNAs (69):
hsa-miR-16-5p hsa-miR-26b-5p hsa-miR-15a-5p hsa-miR-211-5p hsa-miR-3163 hsa-miR-215-5p hsa-miR-19b-3p hsa-miR-6720-5p hsa-miR-6511a-5p hsa-miR-612 hsa-miR-7703 hsa-miR-1827 hsa-let-7c-5p hsa-miR-204-5p hsa-miR-1-3p hsa-miR-128-3p hsa-miR-448 hsa-miR-1247-3p hsa-miR-449a hsa-miR-192-5p hsa-miR-196a-3p hsa-miR-34c-5p hsa-miR-7-5p hsa-miR-19a-3p hsa-miR-424-5p
hsa-miR-4328 hsa-miR-766-3p hsa-miR-494-3p hsa-miR-340-5p hsa-let-7e-5p hsa-miR-92a-3p hsa-miR-124-3p hsa-miR-3187-5p hsa-miR-367-3p hsa-miR-6807-5p hsa-miR-661 hsa-miR-363-3p hsa-miR-15b-5p hsa-miR-508-5p hsa-miR-1228-3p hsa-miR-298 hsa-miR-4803 hsa-miR-6499-3p hsa-miR-495-5p hsa-miR-1226-3p hsa-miR-1285-3p hsa-miR-877-3p hsa-miR-25-3p hsa-miR-5189-5p hsa-miR-423-3p
hsa-miR-939-3p hsa-miR-195-5p hsa-miR-1910-3p hsa-miR-32-5p hsa-miR-17-5p hsa-miR-3612 hsa-miR-92b-3p hsa-miR-4793-3p hsa-miR-335-5p hsa-miR-6849-3p hsa-miR-34b-3p hsa-miR-650 hsa-miR-23b-3p hsa-miR-6516-5p hsa-miR-96-5p hsa-miR-6860 hsa-miR-455-3p hsa-miR-6512-3p hsa-miR-367-5p
